# MP_DECREASED_SUSCEPTIBILITY_TO_HEPATIC_STEATOSIS

Organism: Mus musculus
Source: MSigDB 2026.2.Mm, Mammalian Phenotype Ontology

less likely than normal to develop hepatic steatosis

Members (95):
- Abcg1 (ATP binding cassette subfamily G member 1)
- Acot11 (acyl-CoA thioesterase 11)
- Acot13 (acyl-CoA thioesterase 13)
- Adam29 (a disintegrin and metallopeptidase domain 29)
- Adcy3 (adenylate cyclase 3)
- Adig (adipogenin)
- Akt1 (Akt serine/threonine kinase 1)
- Arrdc3 (arrestin domain containing 3)
- Arv1 (ARV1 homolog, fatty acid homeostasis modulator)
- C1qtnf5 (C1q and tumor necrosis factor related protein 5)
- C3 (complement component 3)
- Cav1 (caveolin 1, caveolae protein)
- Ccar2 (cell cycle activator and apoptosis regulator 2)
- Ccdc3 (coiled-coil domain containing 3)
- Ccdc92 (coiled-coil domain containing 92)
- Ccl2 (C-C motif chemokine ligand 2)
- Cidec (cell death-inducing DFFA-like effector c)
- Clic5 (chloride intracellular channel 5)
- Cnot3 (CCR4-NOT transcription complex, subunit 3)
- Cnot6l (CCR4-NOT transcription complex, subunit 6-like)
- Cnpy2 (canopy FGF signaling regulator 2)
- Col1a1 (collagen, type I, alpha 1)
- Crbn (cereblon)
- Creb3 (cAMP responsive element binding protein 3)
- Creld2 (cysteine-rich with EGF-like domains 2)
- Crtc3 (CREB regulated transcription coactivator 3)
- Dgat1 (diacylglycerol O-acyltransferase 1)
- Dnajc15 (DnaJ heat shock protein family (Hsp40) member C15)
- Dusp1 (dual specificity phosphatase 1)
- Ffar1 (free fatty acid receptor 1)
- Foxo6 (forkhead box O6)
- G0s2 (G0/G1 switch gene 2)
- Gatm (glycine amidinotransferase (L-arginine:glycine amidinotransferase))
- Gcgr (glucagon receptor)
- Gm16364 (predicted gene 16364)
- Hif1an (hypoxia-inducible factor 1, alpha subunit inhibitor)
- Hspa12a (heat shock protein family A (Hsp70) member 12A)
- Igf2bp2 (insulin-like growth factor 2 mRNA binding protein 2)
- Irx3 (Iroquois related homeobox 3)
- Itprid2 (ITPR interacting domain containing 2)
- Jund (jun D proto-oncogene, AP-1 transcription factor subunit)
- Khk (ketohexokinase)
- Lep (leptin)
- Leprot (leptin receptor overlapping transcript)
- Lncenc1 (long non-coding RNA, embryonic stem cells expressed 1)
- Lyplal1 (lysophospholipase-like 1)
- Maf1 (MAF1 homolog, negative regulator of RNA polymerase III)
- Mapk8ip1 (mitogen-activated protein kinase 8 interacting protein 1)
- Mark2 (MAP/microtubule affinity regulating kinase 2)
- Mark3 (MAP/microtubule affinity regulating kinase 3)
- Mfsd2a (MFSD2 lysolipid transporter A, lysophospholipid)
- Mir378a (microRNA 378a)
- Mogat2 (monoacylglycerol O-acyltransferase 2)
- Mpzl3 (myelin protein zero-like 3)
- Ms4a7 (membrane-spanning 4-domains, subfamily A, member 7)
- Mstn (myostatin)
- Ncoa3 (nuclear receptor coactivator 3)
- Ncor2 (nuclear receptor co-repressor 2)
- Noct (nocturnin)
- Npc1l1 (NPC1 like intracellular cholesterol transporter 1)
- Nr2c2 (nuclear receptor subfamily 2, group C, member 2)
- Or12d17 (olfactory receptor family 12 subfamily D member 17)
- Pask (PAS domain containing serine/threonine kinase)
- Pik3c2b (phosphatidylinositol-4-phosphate 3-kinase catalytic subunit type 2 beta)
- Pklr (pyruvate kinase liver and red blood cell)
- Plaat1 (phospholipase A and acyltransferase 1)
- Plin2 (perilipin 2)
- Pnrc2 (proline-rich nuclear receptor coactivator 2)
- Pparg (peroxisome proliferator activated receptor gamma)
- Ppp1r3g (protein phosphatase 1, regulatory subunit 3G)
- Prdx1 (peroxiredoxin 1)
- Prkab1 (protein kinase, AMP-activated, beta 1 non-catalytic subunit)
- Prkag2 (protein kinase, AMP-activated, gamma 2 non-catalytic subunit)
- Prkar2b (protein kinase, cAMP dependent regulatory, type II beta)
- Rcan2 (regulator of calcineurin 2)
- Scd1 (stearoyl-Coenzyme A desaturase 1)
- Sertad2 (SERTA domain containing 2)
- Sgms2 (sphingomyelin synthase 2)
- Sik3 (SIK family kinase 3)
- Slc16a13 (solute carrier family 16 (monocarboxylic acid transporters), member 13)
- Soat2 (sterol O-acyltransferase 2)
- Socs2 (suppressor of cytokine signaling 2)
- Sra1 (steroid receptor RNA activator 1)
- Stard10 (StAR related lipid transfer domain containing 10)
- Tchp (trichoplein, keratin filament binding)
- Ticam1 (TIR domain containing adaptor molecule 1)
- Tlr2 (toll-like receptor 2)
- Trim24 (tripartite motif-containing 24)
- Trim72 (tripartite motif-containing 72)
- Trpc4ap (transient receptor potential cation channel, subfamily C, member 4 associated protein)
- Trpv1 (transient receptor potential cation channel, subfamily V, member 1)
- Tsc22d3 (TSC22 domain family, member 3)
- Ucn3 (urocortin 3)
- Uts2 (urotensin 2)
- Zbtb22 (zinc finger and BTB domain containing 22)

Exact source: MP:0002310
